mir-19
Sus scrofa, miEAA, miRBase Family precursor

microRNAs (3):
- ssc-mir-19b-2
- ssc-mir-19a
- ssc-mir-19b-1
